SBF1 (Homo sapiens): relations recorded in curated interaction databases

SBF1 interacts with AATK (IntAct/BioGRID) [PMID 28065597]; ACIN1 (BioGRID) [PMID 25659891]; ALDH3B1 (BioGRID) [PMID 33961781]; APBA3 (BioGRID) [PMID 33961781]; ARF6 (BioGRID) [PMID 34079125]; B4GALT2 (BioGRID) [PMID 33961781]; BTNL9 (BioGRID) [PMID 33961781]; C11orf52 (BioGRID) [PMID 34079125]; CD6 (BioGRID) [PMID 33961781]; CDC42 (BioGRID) [PMID 31871319]; CDH5 (IntAct/BioGRID) [PMID 28514442, 33961781]; CDKN1A (BioGRID) [PMID 23443559]; CIB2 (BioGRID) [PMID 33961781]; COL1A2 (IntAct/BioGRID) [PMID 25659891, 27880917]; CRYBA4 (BioGRID) [PMID 33961781]; CRYBB3 (BioGRID) [PMID 33961781]; CSNK2A2 (BioGRID) [PMID 35271311]; CTAG1A (BioGRID) [PMID 33961781]; CTAG1B (BioGRID) [PMID 33961781]; CTTN (BioGRID) [PMID 35271311]; CTTNBP2NL (BioGRID) [PMID 27432908]; CX3CL1 (BioGRID) [PMID 33961781]; D2HGDH (BioGRID) [PMID 33961781]; DDRGK1 (BioGRID) [PMID 32807901]; DHDH (BioGRID) [PMID 33961781].
SBF1 interacts with DNAJC5 (BioGRID) [PMID 33957083]; DNAJC7 (BioGRID) [PMID 33957083]; EEF1AKMT3 (BioGRID) [PMID 33961781]; EFNB1 (BioGRID) [PMID 33961781]; EFNB2 (IntAct/BioGRID) [PMID 26186194, 28514442, 33961781]; EGLN3 (BioGRID) [PMID 26972000]; ESR1 (IntAct/BioGRID) [PMID 31527615]; ESR2 (BioGRID) [PMID 29509190]; FBXW11 (BioGRID) [PMID 25515538]; FBXW5 (BioGRID) [PMID 33961781]; FGFR1 (IntAct/BioGRID) [PMID 35384245]; FTL (BioGRID) [PMID 33961781]; GFOD1 (IntAct/BioGRID) [PMID 26186194, 28514442, 33961781]; GLUD2 (BioGRID) [PMID 25659891]; GPR135 (BioGRID) [PMID 9537414]; HAVCR2 (IntAct/BioGRID) [PMID 28514442, 33961781]; HENMT1 (IntAct/BioGRID) [PMID 28514442, 33961781]; HRAS (BioGRID) [PMID 30442766]; HSPB1 (IntAct/BioGRID) [PMID 25277244]; IFT27 (BioGRID) [PMID 27432908]; IFT52 (BioGRID) [PMID 27432908]; IGFBP3 (BioGRID) [PMID 33961781]; INAVA (BioGRID) [PMID 33961781]; INF2 (BioGRID) [PMID 33961781]; INO80B (BioGRID) [PMID 28561026].
SBF1 interacts with KCNE3 (BioGRID) [PMID 33961781]; KLHL14 (BioGRID) [PMID 33961781]; KMT2A (BioGRID) [PMID 9537414]; KRAS (BioGRID) [PMID 30442766, 34079125]; LAMP1 (IntAct/BioGRID) [PMID 29568061, 34079125]; LRRC31 (BioGRID) [PMID 33005030]; LRRC4C (IntAct/BioGRID) [PMID 28514442, 33961781]; LURAP1 (BioGRID) [PMID 33961781]; LZTS2 (IntAct/BioGRID) [PMID 28514442, 33961781]; MANSC1 (IntAct/BioGRID) [PMID 28514442, 33961781]; MAP7 (BioGRID) [PMID 33961781]; MAPT (IntAct) [PMID 35063084]; MRPS16 (BioGRID) [PMID 27432908]; MTMR1 (IntAct/BioGRID) [PMID 25659891, 27432908, 27880917, 35271311]; MTMR2 (BIND/IntAct/BioGRID/HPRD) [PMID 12668758, 25659891, 27432908, 27880917, 28675297, 35271311]; MYC (BioGRID) [PMID 29467282]; NEK7 (IntAct/BioGRID) [PMID 32707033]; NRAS (BioGRID) [PMID 30442766]; NSUN5P1 (BioGRID) [PMID 33961781]; NTRK1 (BioGRID) [PMID 25921289]; OPALIN (BioGRID) [PMID 33961781]; PDPK1 (IntAct/BioGRID) [PMID 21900206]; PIP4K2A (IntAct/BioGRID) [PMID 28514442, 33961781]; PIPSL (BioGRID) [PMID 33961781]; PMS1 (BioGRID) [PMID 17148452].
SBF1 interacts with PNMA2 (BioGRID) [PMID 33961781]; PPM1M (BioGRID) [PMID 33961781]; PRKACA (BioGRID) [PMID 25659891, 27880917, 33957083]; PRKCA (IntAct) [PMID 27880917]; PRNP (BioGRID) [PMID 36543142]; PRPS2 (BioGRID) [PMID 33961781]; PSME1 (BioGRID) [PMID 33961781]; PTGES3 (BioGRID) [PMID 33961781, 35271311]; PTGES3L (BioGRID) [PMID 27432908]; PUDP (BioGRID) [PMID 33961781]; RAB35 (BioGRID) [PMID 27432908, 34079125]; RAB6B (IntAct/BioGRID) [PMID 28514442, 33961781]; RAC1 (BioGRID) [PMID 31871319]; RAC2 (BioGRID) [PMID 31871319]; RAC3 (BioGRID) [PMID 31871319]; RHEX (IntAct/BioGRID) [PMID 26186194, 28514442, 33961781]; RHOA (BioGRID) [PMID 31871319]; RHOB (BioGRID) [PMID 31871319, 34079125]; RHOC (BioGRID) [PMID 31871319]; RHOD (BioGRID) [PMID 31871319]; RHOF (BioGRID) [PMID 31871319]; RHOG (BioGRID) [PMID 31871319]; RHOH (BioGRID) [PMID 31871319]; RHOJ (BioGRID) [PMID 31871319]; RHOQ (BioGRID) [PMID 31871319].
SBF1 interacts with RHOU (BioGRID) [PMID 31871319]; RND1 (BioGRID) [PMID 31871319]; RND2 (BioGRID) [PMID 31871319]; RND3 (BioGRID) [PMID 31871319]; RPAP3 (IntAct/BioGRID) [PMID 25659891, 27880917]; RPS6KA2 (BioGRID) [PMID 31678930]; SBF2 (IntAct/BioGRID) [PMID 25659891, 27880917]; SELE (IntAct/BioGRID) [PMID 28514442, 33961781]; SF3B3 (BioGRID) [PMID 33961781]; SIRT3 (IntAct/BioGRID) [PMID 19343720]; SIRT6 (BioGRID) [PMID 34244565]; SIRT7 (BioGRID) [PMID 22586326]; SKAP1 (IntAct/BioGRID) [PMID 26186194, 28514442, 33961781]; SLC31A1 (BioGRID) [PMID 33961781]; SNX21 (BioGRID) [PMID 33961781]; SNX27 (BioGRID) [PMID 34315543]; SPRYD7 (BioGRID) [PMID 33961781]; SSRP1 (BioGRID) [PMID 25659891]; STAU1 (BioGRID) [PMID 36232890]; STIP1 (BioGRID) [PMID 27432908]; SULT1C4 (BioGRID) [PMID 33961781]; SUPT16H (IntAct/BioGRID) [PMID 25659891, 27880917]; SUV39H1 (BioGRID/HPRD) [PMID 10848615]; TFPT (BioGRID) [PMID 33961781]; TGFBR2 (IntAct/BioGRID) [PMID 26186194, 28514442, 33961781].
SBF1 interacts with TLE1 (BioGRID) [PMID 25659891]; TNFAIP8L1 (BioGRID) [PMID 35152003]; TNFSF11 (IntAct/BioGRID) [PMID 21900206]; TOP3B (BioGRID) [PMID 35748872]; TRIM52 (BioGRID) [PMID 33961781]; TRIM67 (BioGRID) [PMID 36215168]; TRMT61A (BioGRID) [PMID 33961781]; TULP3 (BioGRID) [PMID 33187986]; UBXN6 (BioGRID) [PMID 33961781]; UQCC1 (BioGRID) [PMID 27432908]; UQCC2 (BioGRID) [PMID 27432908]; WDR5 (BioGRID) [PMID 33472061]; WDR55 (IntAct/BioGRID) [PMID 25659891, 27880917]; YWHAE (IntAct/BioGRID) [PMID 36931259]; YWHAG (IntAct/BioGRID) [PMID 36931259]; YWHAH (IntAct/BioGRID) [PMID 36931259]; YWHAQ (IntAct/BioGRID) [PMID 36931259]; ZNHIT1 (BioGRID) [PMID 25659891]; ZNRD2 (IntAct/BioGRID) [PMID 28514442, 33961781]; ZRANB1 (BioGRID) [PMID 33853758, 35944360].